Organism: Candida albicans SC5314
Source: Gene Ontology annotations
Aspect: molecular function
Evidence codes: IMP mutant phenotype

Genes annotated directly (1):
- DUR1,2: enables, IMP PMID:19188358

GO term: allophanate hydrolase activity
Catalysis of the reaction: H2O + 3 H+ + urea-1-carboxylate = 2 CO2 + 2 NH4.
Identifier: GO:0004039
Parent terms: is a hydrolase activity, acting on carbon-nitrogen (but not peptide) bonds, in linear amides
